Organism: Sus scrofa
Source: Gene Ontology annotations
Aspect: biological process
Evidence codes: IBA biological aspect of ancestor; IEA electronic annotation

Genes annotated directly (1):
- DMKN (dermokine): involved in, IEA; IBA

Genes annotated directly: involved in, IEA (5):
UGCG, STX4, STX2, MAFB, HDAC3

GO term: cornified envelope assembly
The aggregation, arrangement and bonding together of a set of components to form a cornified envelope.
Identifier: GO:1903575
Synonyms: cornified envelope formation
Parent terms: is a plasma membrane organization; is a membrane assembly
